Organism: Rattus norvegicus
Source: Alliance of Genome Resources disease annotations
Evidence codes: IEA electronic annotation

Associated genes (2):
- Ccl20 (C-C motif chemokine ligand 20): marker via orthology, IEA based on CCL20 (Hsa)
- Tlr2 (toll-like receptor 2): marker via orthology, IEA based on TLR2 (Hsa)

Further genes annotated to more specific terms (38):
Cib1 Ctla4 Cxcr4 Foxp3 Ifna12l Ifna4 Ifna4l1 Ifna5 Il10 Il12b Il2 Il21 Il4 Il6 Il7 Klrk1 LOC120103158 LOC120103159 LOC120103160 LOC120103161 LOC120103162 Myd88 Ncr1 Pdcd1 Ptpn11
Ptpn6 Rhoh Serpinf1 Tgfb1 Tlr3 Tlr4 Tlr7 Tlr8 Tlr9 Tmc6 Tmc8 Tnf Tnfrsf18

Disease: skin papilloma
A skin benign neoplasm that is composed of epithelial cells and a fibrous stalk.
Identifier: DOID:3178
Synonyms: cutaneous papilloma; papilloma of skin; verruca; verrucas; wart; warts
Parent terms: is a Human papillomavirus infectious disease; is a papilloma; is a Benign Skin Neoplasms, Epithelial; is a Viral Skin Diseases
Child terms with annotated genes: WHIM syndrome 1 (1); anogenital venereal wart (34); epidermodysplasia verruciformis (5)
